Organism: Homo sapiens
Source: Harmonizome dataset Reactome Pathways 2024
Set type: pathway
Association: protein-pathway associations from curated pathways
Measurement: association by literature curation

Genes (126):
AAAS ATG14 B2M BECN1 CHUK CNBP CREBBP G3BP1 G3BP2 HFE HLA-A HLA-B HLA-C HLA-E HLA-F HLA-G HSP90AA1 HSP90AB1 IFIH1 IFNA1 IFNA10 IFNA14 IFNA16 IFNA17 IFNA2
IFNA21 IFNA4 IFNA5 IFNA6 IFNA7 IFNA8 IFNAR1 IFNAR2 IFNB1 IKBKB IKBKE IKBKG IL17A IL17F IL17RA IL17RC IRAK1 IRAK2 IRF3 IRF7 ISG15 JAK1 KPNA2 LARP1 MAP3K7
MASP1 MASP2 MAVS MBL2 NDC1 NLRP12 NLRP3 NOD1 NOD2 NUP107 NUP133 NUP153 NUP155 NUP160 NUP188 NUP205 NUP210 NUP214 NUP35 NUP37 NUP42 NUP43 NUP50 NUP54 NUP58
NUP62 NUP85 NUP88 NUP93 NUP98 PIK3C3 PIK3R4 POM121 POM121C PTPN11 PTPN6 RAE1 RANBP2 RIGI RIPK2 RNF135 RPS27A SAR1B SEC13 SEC23A SEC24A SEC24B SEC24C SEC24D SEH1L
SFTPD SIKE1 STAT1 STAT2 STING1 TAB1 TAB2 TAB3 TBK1 TKFC TLR1 TLR2 TLR7 TLR8 TOMM70 TPR TRAF3 TRAF6 TRIM25 TRIM4 TYK2 UBA52 UBB UBC UBE2N
UBE2V1

Set: SARS-CoV-2 activates/modulates innate and adaptive immune responses
Link: https://reactome.org/PathwayBrowser/#/R-HSA-9705671
